Relations of Homo sapiens STRN3 in MSigDB transcription factor motif sets, through Pathway Commons

STRN3 has its expression controlled by JUN; MEIS1; MYOD1; NKX2-1; PAX4; SP1; TCF3; TP53; YY1.